Organism: Drosophila melanogaster
Source: Alliance of Genome Resources disease annotations
Evidence codes: IEA electronic annotation

Associated genes (1):
- Arp53D (Actin-related protein 53D): implicated via orthology, IEA based on ACTA1 (Hsa)

Disease: congenital myopathy 2C
A congenital myopathy that is characterized by severe congenital weakness usually resulting in death from respiratory failure in the first year or so of life and that has material basis in heterozygous mutation in the ACTA1 gene on chromosome 1q42. Heterozygous mutation in the ACTA1 gene can also cause autosomal dominant typical congenital myopathy-2A (CMYP2A). Biallelic mutation in the ACTA1 gene causes autosomal recessive severe infantile congenital myopathy-2B (CMYP2B).
Identifier: DOID:0081340
Synonyms: autosomal dominant severe infantile congenital myopathy 2C; CMYO2C; CMYP2C
Parent terms: is a autosomal dominant disease; is a congenital myopathy
